Organism: Rattus norvegicus
Source: Gene Ontology annotations
Aspect: biological process
Evidence codes: ISO sequence orthology

Genes annotated directly (1):
- Rab27a (RAB27A, member RAS oncogene family): involved in, ISO

Further genes annotated to more specific terms (8):
- Rab11a (RAB11a, member RAS oncogene family)
- Snf8 (SNF8 subunit of ESCRT-II)
- Stam (signal transducing adaptor molecule)
- Stam2 (signal transducing adaptor molecule 2)
- Vps37b (VPS37B subunit of ESCRT-I)
- Vps37c (VPS37C subunit of ESCRT-I)
- Vps4a (vacuolar protein sorting 4 homolog A)
- Vps4b (vacuolar protein sorting 4 homolog B)

GO term: multivesicular body organization
A process that is carried out at the cellular level which results in the assembly, arrangement of constituent parts, or disassembly of a multivesicular body. A multivesicular body is a type of late endosome in which regions of the limiting endosomal membrane invaginate to form internal vesicles; membrane proteins that enter the internal vesicles are sequestered from the cytoplasm.
Identifier: GO:0036257
Synonyms: MVB organization
Parent terms: is a endosome organization
Child terms with annotated genes: multivesicular body assembly (8)
